microRNA set: N-acetylgalactosaminyl-proteoglycan 3-beta-glucuronosyltransferase activity (GO:0050510)
Species: Homo sapiens
Database: miEAA, GO Annotations indirect mature

microRNAs (61):
- hsa-let-7b-5p
- hsa-miR-1-3p
- hsa-miR-106a-5p
- hsa-miR-106b-5p
- hsa-miR-10b-5p
- hsa-miR-1207-5p
- hsa-miR-124-3p
- hsa-miR-125b-5p
- hsa-miR-15b-5p
- hsa-miR-17-5p
- hsa-miR-192-5p
- hsa-miR-193b-3p
- hsa-miR-197-3p
- hsa-miR-20a-5p
- hsa-miR-20b-5p
- hsa-miR-215-5p
- hsa-miR-221-3p
- hsa-miR-26b-5p
- hsa-miR-3200-5p
- hsa-miR-339-5p
- hsa-miR-3609
- hsa-miR-3689d
- hsa-miR-3714
- hsa-miR-375-3p
- hsa-miR-3910
- hsa-miR-4251
- hsa-miR-4329
- hsa-miR-4477a
- hsa-miR-4736
- hsa-miR-4763-3p
- hsa-miR-4795-5p
- hsa-miR-4796-3p
- hsa-miR-484
- hsa-miR-506-3p
- hsa-miR-5093
- hsa-miR-5197-5p
- hsa-miR-519d-3p
- hsa-miR-526b-3p
- hsa-miR-548ah-5p
- hsa-miR-5582-5p
- hsa-miR-570-3p
- hsa-miR-6075
- hsa-miR-651-3p
- hsa-miR-655-5p
- hsa-miR-657
- hsa-miR-671-3p
- hsa-miR-671-5p
- hsa-miR-6753-5p
- hsa-miR-6761-5p
- hsa-miR-6807-5p
- hsa-miR-6851-5p
- hsa-miR-6872-3p
- hsa-miR-7-1-3p
- hsa-miR-7-2-3p
- hsa-miR-7113-5p
- hsa-miR-7150
- hsa-miR-766-3p
- hsa-miR-9-5p
- hsa-miR-93-5p
- hsa-miR-9500
- hsa-miR-98-5p
